# adult ellipsoid body ring neuron R4m

Organism: Drosophila melanogaster
Source: Alliance of Genome Resources curated wild-type expression

Ring neuron R4 whose arborization in the ellipsoid body fills most of the ellipsoid body outer central domain, except for the region occupied by R4d terminals (Renn et al., 1999; Omoto et al., 2018). It has dendrites in the anterior bulb (Omoto et al., 2018). It responds to temperature increases and mediates thermoresponsive behavior (Buhl et al., 2021). It activity decreases the amount of nighttime sleep (Yan et al., 2023).

Genes expressed here (5):
- Poxn (Pox neuro): (adult stage, in situ reporter) PMID:24605774
- lilli (lilliputian): (adult stage, in situ reporter) PMID:17460067
- Alp4 (Alkaline phosphatase 4): (adult stage, in situ reporter) PMID:24605774
- FMRFa (FMRFamide): (adult stage, in situ reporter) PMID:24605774
- Nmdar2 (NMDA receptor 2): (adult stage, immunohistochemistry) PMID:17982450

Identifier: FBbt:00007537
Synonyms: ER4m; R4m neuron; ring neuron R4 medial
Parent terms: is a adult ellipsoid body ring neuron R4; is a thermosensory system neuron
